Acute-On-Chronic Liver Failure
Homo sapiens, Harmonizome dataset DisGeNET Gene-Disease Associations

Link: https://www.disgenet.org/browser/0/1/0/C3850141
Set type: disease
Association: gene-disease associations curated from genetic association studies
Measurement: genetic association by data aggregation from genome-wide association and other genetic association studies

Genes (133):
IL2 IL27 HIF1A TNFRSF6B ALB H4C14 APOA5 MYDGF FOXP3 RARRES2 AFP SHBG IL1RN GTF2H1 MFN2 IL17D KLRC4-KLRK1 CD34 SPRR2A SEMA6A CCR6 MRC1 IL37 H4C1 AFM
PIK3CD APEX1 SLC10A1 TRAF6 TLR2 STON1 CRP KLRK1 IL21 NUP62 HINT1 AVP CCHCR1 GSTP1 SAMSN1 CXCR2 TLR3 HAVCR2 HLA-DRB1 KLRC1 BMAL2 IL23R H4C9 KRT18 STON1-GTF2A1L
KCTD9 MSC H4C4 RORA TFPI2 IL10 E2F1 LAMC2 RGN CSF3 CSF2 CXCL10 IL22 SSRP1 H4C8 GDE1 CASP1 TLR4 EZH2 H4C16 OPN1SW IL23A CCL4 IL18 DCTN4
SQSTM1 TNF SELENBP1 IL17A CYP2B6 H4C11 CXCR1 F2 VWF FSD1 PLG IL1B NMI H4C3 ATG5 GOLM1 BNIP3 MTOR LCN2 TEAD1 H4C5 CD247 GPT FSD1L CST3
H4C12 CXCL8 FGF21 KHDRBS1 ID1 BCL2 HGF PIK3CB CD163 HAMP H4C6 HMGB1 H4C2 GLUL NR3C1 DEFB1 IFI16 BCHE ACKR3 H4C15 GLA IFNG IL1A GTF2A1L PIK3CA
SPP1 CXCL12 MMP9 IL33 PIK3CG IL6 H4C13 LEF1
